Organism: Homo sapiens
Source: Enrichr library Rummagene kinases
Set type: gene sets mined from supplementary tables of open-access papers
Resource: https://rummagene.com/

Genes (324):
ABCA1, ABCC3, ABCG4, ACACA, ACACB, ACADL, ACADM, ACSS2, ACTR2, ADGRE2, ADGRE5, ADGRF5, ADGRG2, ADH1A, ADH1B, ADH1C, AGTR1, AKR1C1, AKR1C2, AKR1C3, AKR1C4, AMMECR1L, ANO6, APOB, AQP3,
ARHGDIG, ARPP21, ASGR1, ATL2, AZGP1, BCKDHB, BMI1, BPNT2, C1QTNF12, CADM3, CALN1, CAND1, CAPRIN1, CATSPER1, CCL4, CCL4L1, CCL4L2, CCNG2, CCR5, CD2, CD52, CD6, CD83, CD8A, CDC20,
CDH12, CDK14, CDNF, CELF4, CFH, CH25H, CHL1, CISH, CLIC6, COMMD3-BMI1, CPA4, CS, CXCR3, CYFIP2, CYP4B1, CYTH3, CYTH4, DDX3X, DHFR, DHFR2, DHH, DLST, DMKN, DNAJA4, DPEP2,
DPT, DPY19L2, DPY19L2P1, DPY19L2P2, DPYSL2, DUT, EAF1, EHHADH, EIF4A2, EIF4B, EIF4EBP2, EIF4H, ELOVL5, ENC1, ENPEP, EPB41, EPB41L4B, ERRFI1, F5, FADS1, FAM8A1, FCHO1, FLT1, FOXH1, FYB1,
GALNT4, GBP5, GDF15, GJE1, GLUL, GMCL1, GMCL2, GMIP, GMPR, GOLM2, GPAM, GPC1, GPD1L, GPR84, GPT2, GRIA3, GSG1, GULP1, GZMB, GZMH, GZMK, HAPLN4, HBB, HBD, HBZ,
HK2, HLF, HNRNPUL2, HOXD4, HRK, HSD11B1, HSD17B12, HSDL2, IGSF1, IKZF2, IL4I1, INPP5B, INSR, IREB2, IRS1, ITGAL, ITGAX, IVD, KIF21A, KIF6, KLF15, KMO, KMT5B, KRABD5, KYNU,
LAG3, LAMA1, LILRA1, LILRA2, LILRA3, LILRA4, LILRA5, LILRA6, LILRB1, LILRB2, LILRB5, LIN7A, LIN7C, LMAN1, LMNB1, LONRF1, LRRC8E, LTBP2, MAB21L2, MAPK14, MCOLN2, MFAP4, MOCS1, MOGAT1, MPP7,
MPV17L, MRPL30, MSMO1, MUC1, NAALAD2, NCOA2, NEK7, NELL2, NEUROG3, NIPA1, NIPSNAP3A, NIPSNAP3B, NKAIN1, NKX2-8, NPFFR1, NR0B1, NTN3, ORMDL3, OSBPL3, OSM, P2RX7, PACS1, PATZ1, PBRM1, PCK1,
PDGFC, PDIA2, PDK1, PDZD8, PEMT, PER3, PERP, PFKFB3, PGRMC1, PHLDA1, PLA1A, PMEL, POC1B-GALNT4, POSTN, PPP3R1, PPP6R3, PRG2, PRKAR1A, PRMT7, PRSS12, PRUNE1, PTCD2, PTGES3, PTGFR, PTGIR,
PTP4A2, PTPN3, PTPRE, PTPRJ, PTPRT, PXMP2, RAB28, RAB31, RAPGEF4, RBM20, RDH10, REG1A, REG1B, RETN, RETREG1, RGS14, RGS3, RNF157, RNF6, RTN3, S100A1, S100A2, S100A4, S100Z, SAMD11,
SCP2, SERINC2, SERP1, SERPINA3, SERPINA5, SERPINB6, SHH, SHMT1, SIGLEC10, SIGLEC11, SIGLEC16, SLC26A4, SLC2A4, SLC30A6, SLC47A1, SLC47A2, SLC4A3, SLC4A4, SLC6A5, SLC7A10, SLC8A1, SLIT2, SMC5, SON, SOX3,
SPAG17, SPHK1, SPINT1, STBD1, STEAP4, SYCP2, SYT17, TF, TFDP1, TFDP3, TFEC, THBS1, TJP2, TM7SF2, TMC8, TMEM135, TMEM174, TNFRSF12A, TNFSF14, TNIP1, TNMD, TRAPPC3L, TREML1, TRIM10, TSPAN9,
TSPYL1, TSPYL6, TWIST1, UBD, UBE3C, UBQLN1, UCHL1, UTS2B, VEGFA, VPS53, VSX1, WBP2, XDH, XYLT1, YES1, YPEL4, YWHAZ, ZFAND5, ZFP30, ZNF282, ZNF334, ZNF429, ZNF445, ZNF683

Set: PMC3046820-supp Db10-1270 DB101270SupplementaryData2.xls-Table 6S Adipose EA IR Vs IS-Unnamed 1 INSR
Study: PMC3046820
